# Phakomatosis cesioflammea ORPHA:79483

Organism: Homo sapiens
Source: Enrichr library Orphanet Augmented 2021
Set type: genes associated with a disease
Resource: http://www.orphadata.org/

Genes (102):
- AC255361
- ADCY6 (adenylate cyclase 6)
- AGAP1 (ArfGAP with GTPase domain, ankyrin repeat and PH domain 1)
- AMOTL2 (angiomotin like 2)
- ANTXR1 (ANTXR cell adhesion molecule 1)
- APP (amyloid beta precursor protein)
- ARHGAP32 (Rho GTPase activating protein 32)
- ARHGAP39 (Rho GTPase activating protein 39)
- ARHGEF17 (Rho guanine nucleotide exchange factor 17)
- ASAP2 (ArfGAP with SH3 domain, ankyrin repeat and PH domain 2)
- ATP9A (ATPase phospholipid transporting 9A)
- BACE1 (beta-secretase 1)
- BAHCC1 (BAH domain and coiled-coil containing 1)
- BCAR1 (BCAR1 scaffold protein, Cas family member)
- BCL2L2 (BCL2 like 2)
- BOK (BCL2 family apoptosis regulator BOK)
- BTBD3 (BTB domain containing 3)
- CAP2 (cyclase associated actin cytoskeleton regulatory protein 2)
- CASKIN2 (CASK interacting protein 2)
- CDC42BPA (CDC42 binding protein kinase alpha)
- CDC42BPB (CDC42 binding protein kinase beta)
- CDC42EP1 (CDC42 effector protein 1)
- CDC42EP4 (CDC42 effector protein 4)
- CDR2L (cerebellar degeneration related protein 2 like)
- CEP170B (centrosomal protein 170B)
- CMTM4 (CKLF like MARVEL transmembrane domain containing 4)
- CPE (carboxypeptidase E)
- CTDSPL (CTD small phosphatase like)
- CTNNA1 (catenin alpha 1)
- CTNND1 (catenin delta 1)
- CTTN (cortactin)
- CUEDC1 (CUE domain containing 1)
- DAB2IP (DAB2 interacting protein)
- DDAH1 (dimethylarginine dimethylaminohydrolase 1)
- DOCK1 (dedicator of cytokinesis 1)
- EFNB2 (ephrin B2)
- EGFR (epidermal growth factor receptor)
- EPB41L1 (erythrocyte membrane protein band 4.1 like 1)
- FAT1 (FAT atypical cadherin 1)
- FKBP9 (FKBP prolyl isomerase 9)
- FNBP1L (formin binding protein 1 like)
- FSTL1 (follistatin like 1)
- GNA11 (G protein subunit alpha 11)
- GNAI1 (G protein subunit alpha i1)
- GNAQ (G protein subunit alpha q)
- GNG12 (G protein subunit gamma 12)
- GPC1 (glypican 1)
- GPRC5B (G protein-coupled receptor class C group 5 member B)
- HTRA1 (HtrA serine peptidase 1)
- ITSN1 (intersectin 1)
- KITLG (KIT ligand)
- LAMB2 (laminin subunit beta 2)
- LIFR (LIF receptor subunit alpha)
- LRP11 (LDL receptor related protein 11)
- LRP3 (LDL receptor related protein 3)
- MAGI1 (membrane associated guanylate kinase, WW and PDZ domain containing 1)
- MPDZ (multiple PDZ domain crumbs cell polarity complex component)
- MTSS2 (MTSS I-BAR domain containing 2)
- NCKAP1 (NCK associated protein 1)
- NCS1 (neuronal calcium sensor 1)
- NECTIN2 (nectin cell adhesion molecule 2)
- NHERF2 (NHERF family PDZ scaffold protein 2)
- NHSL3 (NHS like 3)
- NIBAN2 (niban apoptosis regulator 2)
- NUAK1 (NUAK family kinase 1)
- OBSL1 (obscurin like cytoskeletal adaptor 1)
- PARD3B (par-3 family cell polarity regulator beta)
- PARVA (parvin alpha)
- PLCB4 (phospholipase C beta 4)
- PLSCR4 (phospholipid scramblase 4)
- PLXNA2 (plexin A2)
- PPP2CB (protein phosphatase 2 catalytic subunit beta)
- PRRG1 (proline rich and Gla domain 1)
- PTGFRN (prostaglandin F2 receptor inhibitor)
- PTK2 (protein tyrosine kinase 2)
- PTPN21 (protein tyrosine phosphatase non-receptor type 21)
- PTPRF (protein tyrosine phosphatase receptor type F)
- PVR (PVR cell adhesion molecule)
- RASAL2 (RAS protein activator like 2)
- RBFOX2 (RNA binding fox-1 homolog 2)
- RND3 (Rho family GTPase 3)
- RUSC2 (RUN and SH3 domain containing 2)
- SASH1 (SAM and SH3 domain containing 1)
- SCARA3 (scavenger receptor class A member 3)
- SCARB2 (scavenger receptor class B member 2)
- SDC3 (syndecan 3)
- SH3BP4 (SH3 domain binding protein 4)
- SH3D19 (SH3 domain containing 19)
- SH3PXD2B (SH3 and PX domains 2B)
- SNX33 (sorting nexin 33)
- SNX7 (sorting nexin 7)
- SORT1 (sortilin 1)
- TBC1D16 (TBC1 domain family member 16)
- TEAD1 (TEA domain transcription factor 1)
- TJP1 (tight junction protein 1)
- TRIM2 (tripartite motif containing 2)
- UNC13B (unc-13 homolog B)
- UNC5B (unc-5 netrin receptor B)
- VWA1 (von Willebrand factor A domain containing 1)
- WASL (WASP like actin nucleation promoting factor)
- WDFY3 (WD repeat and FYVE domain containing 3)
- YAP1 (Yes1 associated transcriptional regulator)
